Phenotype: premature sister kinetochore separation during mitotic G2 phase
Species: Schizosaccharomyces pombe
Database: PomBase single-locus phenotype annotations
Description: A physical cellular phenotype observed in the vegetative growth phase of the life cycle in which sister kinetochores separate during G2 phase of the mitotic cell cycle.
Identifier: FYPO:0006524
Synonyms: premature sister kinetochore separation during G2 phase during vegetative growth; premature sister kinetochore separation during G2 phase of mitotic cell cycle
Parent terms: is a abnormal mitotic sister chromatid segregation

Genes whose perturbation gives this phenotype (1):
- pds5 (sister chromatid cohesion factor Pds5): pds5-1 (disruption, Not assayed or wild type, microscopy) PMID:11598020
